Organism: Mus musculus
Source: miEAA, miRWalk GO mature

microRNAs (25):
- mmu-miR-149-5p
- mmu-miR-15a-5p
- mmu-miR-425-5p
- mmu-miR-7b-5p
- mmu-miR-26a-5p
- mmu-miR-297a-5p
- mmu-miR-181a-5p
- mmu-miR-301b-3p
- mmu-let-7b-5p
- mmu-miR-24-3p
- mmu-miR-34b-5p
- mmu-miR-223-3p
- mmu-miR-324-3p
- mmu-miR-758-3p
- mmu-miR-155-5p
- mmu-miR-362-5p
- mmu-miR-340-5p
- mmu-miR-136-5p
- mmu-miR-17-5p
- mmu-miR-190a-5p
- mmu-miR-541-5p
- mmu-miR-19b-3p
- mmu-miR-9-5p
- mmu-miR-451a
- mmu-miR-30e-5p

microRNA set: GO0042734 presynaptic membrane
